Organism: Rattus norvegicus
Source: Alliance of Genome Resources disease annotations
Evidence codes: IEA electronic annotation

Associated genes (1):
- Abcg8 (ATP binding cassette subfamily G member 8): implicated via orthology, IEA based on ABCG8 (Hsa)

Disease: sitosterolemia 1
A sitosterolemia that has material basis in homozygous or compound heterozygous mutation in the ABCG8 gene on chromosome 2p21.
Identifier: DOID:0070634
Synonyms: STSL1
Parent terms: is a sitosterolemia
